Organism: Sus scrofa
Source: Gene Ontology annotations
Aspect: biological process
Evidence codes: IEA electronic annotation

Genes annotated directly (1):
- NUMA1 (nuclear mitotic apparatus protein 1): involved in, IEA

GO term: anastral spindle assembly
The aggregation, arrangement and bonding together of a set of components to form the spindle, the array of microtubules and associated molecules that serves to move duplicated chromosomes apart, in the absence of centrosomes. Formation is initiated by the nucleation of microtubules (MTs) in the vicinity of condensed chromatin. MTs then attach to and congress around the chromatin due to activity of microtubule motors. A bipolar spindle is formed by focusing of the terminal ends of the MT array into spindle poles by molecular motors and cross-linking proteins.
Identifier: GO:0055048
Parent terms: is a spindle assembly
